threonine transport
Homo sapiens, Gene Ontology annotations

The directed movement of threonine, (2R*,3S*)-2-amino-3-hydroxybutanoic acid, into, out of or within a cell, or between cells, by means of some agent such as a transporter or pore.

Identifier: GO:0015826
Parent terms: is a neutral amino acid transport; is a carboxylic acid transport; is a nitrogen compound transport
Aspect: biological process
Evidence codes: IDA direct assay

Genes annotated directly (1):
- SLC1A4 (solute carrier family 1 member 4): involved in, IDA PMID:8340364
